Phenotype: decreased pancreas iron level
Species: Mus musculus
Database: Mouse Genome Informatics, Mammalian Phenotype annotations of single-gene genotypes
Description: reduction in the amount of iron present in the pancreas tissue
Identifier: MP:0013303
Synonyms: decreased pancreatic iron level; reduced pancreas iron level; reduced pancreatic iron level
Parent terms: is a abnormal pancreas iron level; is a decreased iron level

Genes whose perturbation gives this phenotype (1):
- Tmprss6 (transmembrane serine protease 6): Tmprss6<tm1Dgen>/Tmprss6<tm1Dgen> PMID:20200349
